PKCZ
Homo sapiens, KEA3, The Kinase Library library

Content: substrates predicted from peptide-array kinase motifs

Predicted substrates (876):
AATF, ABCB1, ABCC5, ABL2, ABR, ACAP1, ACBD3, ACIN1, ACO1, ADAM22, ADCY2, ADCY5, ADD1, ADD2, ADD3, ADRA1D, ADRB1, ADRB2, AEBP2, AGAP3, AHR, AJUBA, AKAP12, AKAP13, AKAP17A,
AKAP5, AKAP6, ALKBH5, ALYREF, AMPH, ANK3, ANKRD17, ANKRD33B, ANLN, APBB2, APC, APC2, APIP, AQP9, AR, ARAF, ARGLU1, ARHGAP10, ARHGAP11A, ARHGAP19, ARHGAP21, ARHGAP22, ARHGAP23, ARHGAP35, ARHGAP39,
ARHGAP9, ARHGEF11, ARHGEF12, ARHGEF17, ARHGEF18, ARHGEF26, ARHGEF5, ARID1B, ARID3A, ARVCF, ASAP1, ATF1, ATOSB, ATP8B1, ATRX, ATXN2, ATXN7, AURKB, AURKC, AUTS2, BABAM1, BAD, BAG6, BAHD1, BARD1,
BAZ1A, BAZ2A, BCCIP, BCL11B, BCL7C, BDP1, BEST1, BIRC6, BIVM, BLTP2, BLVRA, BMPER, BNC1, BNIP3, BORCS6, BRD1, BTK, BUD23, C2CD2L, CABLES2, CACNA1B, CACNA1C, CACNG2, CAMLG, CAMSAP1,
CAMSAP2, CAPN1, CAPN2, CARMIL1, CASKIN2, CBARP, CBX4, CBX5, CCDC120, CCDC8, CCDC80, CCDC88B, CCNYL1, CCT8, CD6, CD74, CDC25A, CDC25B, CDC27, CDC42BPA, CDCA2, CDCA7, CDCA8, CDK12, CDK13,
CDK17, CDKN1A, CDR2L, CENPA, CEP128, CEP131, CEP170, CEP170B, CHCHD3, CHD1, CHEK2, CHERP, CHKB, CHN2, CHRM1, CIC, CKAP2, CLCN1, CLCN3, CLDN18, CLIP4, CLK2, CLK3, CLOCK, CNP,
COBLL1, COIL, COL17A1, COPS7A, CPAP, CPSF7, CRACR2B, CREB1, CREBZF, CRYBG1, CRYBG3, CSDE1, CT83, CTDSPL2, CUL4A, CYS1, CYTH2, DAAM2, DAB2, DAGLA, DAPK3, DAXX, DCLK1, DCLK2, DCX,
DDA1, DDX20, DDX3X, DDX5, DDX56, DEF6, DENND1C, DENND2B, DENND3, DEPDC5, DERL1, DGAT1, DGKD, DGKZ, DIAPH1, DLC1, DLG5, DLGAP4, DMAP1, DMXL1, DNAJB9, DNTTIP1, DOCK1, DOCK6, DOCK8,
DONSON, DOT1L, DR1, DRD2, DRD4, DSN1, DSP, DUOX1, DVL1, DVL3, ECT2, EDNRA, EEF2K, EFCAB14, EI24, EIF2S2, EIF4B, EIF4ENIF1, EIF4G1, EIF4H, ELF1, ELF2, EMC4, EML3, EMSY,
EP300, EPB41, EPB41L1, EPB41L2, EPB41L3, EPB41L4B, EPS8L1, ERBB2, ERBIN, ESF1, ESR1, ESR2, ETHE1, EXOC1, EXOC3L2, FAM110C, FARP2, FASN, FBXW7, FCHO2, FGF1, FGF2, FGG, FHDC1, FHOD1,
FIGNL1, FLNC, FMNL2, FMNL3, FNIP1, FOXG1, FOXJ2, FOXK1, FOXK2, FOXO1, FOXO3, FOXP3, FRMD4B, FRYL, FTSJ3, FXR2, FXYD1, GABRB3, GANAB, GAS2L1, GAS7, GATA1, GATA2, GIPC1, GIT2,
GJA1, GLUL, GMDS, GMNN, GNA15, GNAI1, GNAI2, GNAI3, GNAT1, GNAT2, GNAT3, GNAZ, GNS, GPATCH2, GPATCH8, GPKOW, GPR161, GPRIN1, GRIA1, GRIK1, GRIN1, GRK4, GRK7, GRM7, GRN,
GSK3A, GTF3C1, GTSE1, GUCA1B, GYS1, H1-10, H1-4, H2AC11, H2AC13, H2AC15, H2AC16, H2AC17, H2AC18, H2AC19, H2AC20, H2AC21, H2AC6, H2AX, H2BC3, H4C1, H4C11, H4C12, H4C13, H4C14, H4C15,
H4C2, H4C3, H4C4, H4C5, H4C6, H4C8, H4C9, HABP4, HBP1, HDAC6, HECW1, HELLS, HEXIM1, HLA-A, HMGB1, HMGN1, HMGN2, HMGN5, HNRNPA0, HNRNPA1, HNRNPA2B1, HNRNPA3, HNRNPC, HNRNPCL1, HNRNPCL2,
HNRNPCL3, HNRNPCL4, HNRNPK, HNRNPL, HNRNPLL, HNRNPUL1, HOXA9, HPSE, HSD17B11, IFI16, IFT74, IGF2BP3, IGHMBP2, IL2RA, ILF3, ILK, INCENP, INO80C, IRAG1, IRF2BP2, IRF2BPL, IRS1, IRS2, JPH1, JPT2,
JSRP1, JUP, KANK3, KAT5, KATNA1, KCNAB2, KCNC4, KCNH2, KCNJ12, KCNJ16, KCNJ8, KCNK12, KCNK9, KCNN2, KCNQ2, KCNQ5, KCTD10, KCTD15, KDM1A, KDM3B, KHDRBS1, KIAA1671, KIF11, KIF14, KIF1C,
KIF20A, KIF23, KIF2A, KIF2C, KIF3A, KIF3B, KIF7, KIR3DL1, KIT, KLF10, KLF5, KLHL25, KMT2A, KPNA3, KPNA6, KRAS, KRT18, LARP1, LARP4B, LBR, LDB1, LEMD2, LIMCH1, LIMK2, LLGL1,
LLGL2, LMBRD2, LMNA, LMO7, LRP2, LRRFIP1, LRRFIP2, LTF, MACF1, MAGI3, MAP1A, MAP3K11, MAP4K3, MAPKAP1, MAPRE2, MARCKS, MARCKSL1, MARK2, MAST4, MBD4, MBP, MCF2L, MCM2, MCM4, MDC1,
MECP2, MEPCE, METAP2, MEX3C, MEX3D, MFN1, MIA2, MICAL3, MICALL1, MIDEAS, MITF, MKI67, MKNK2, MLF2, MLPH, MOB1A, MOB1B, MOB3A, MORC2, MORC3, MORF4L2, MRE11, MSANTD4, MSX2, MTCL2,
MTF2, MTMR10, MTMR14, MTX1, MYBPC3, MYCT1, MYG1, MYL9, MYO18A, MYO1E, MYO1F, NADK, NBEAL1, NCAPD2, NCAPD3, NCAPH, NCF1, NCF4, NCK1, NCOR1, NCOR2, NDC80, NDE1, NDRG2, NEDD4,
NEO1, NEU3, NF1, NFATC4, NFIC, NFKB2, NFKBIA, NGFR, NHERF1, NHSL1, NHSL3, NIFK, NKAP, NKX3-1, NLRP3, NOC2L, NOLC1, NOP2, NOP56, NOP58, NOPCHAP1, NOTCH4, NOX5, NPIPB9, NR1H4,
NR2F6, NSD1, NSD2, NSD3, NSMCE4A, NUCKS1, NUFIP2, NUMA1, NUMB, NUP107, NUP133, NUP98, ORAI1, ORC2, OSBPL10, OSBPL11, OSBPL3, OTUD4, OXR1, P2RY2, P3H3, PA2G4, PABIR1, PACSIN2, PAK3,
PAK4, PALB2, PALLD, PALS2, PAM, PARP10, PARP4, PAWR, PCDH7, PCF11, PCM1, PDCD11, PDE12, PDE3A, PDE3B, PDGFRA, PDLIM2, PDLIM3, PDLIM4, PDS5B, PDXDC1, PEBP1, PELI1, PER1, PEX1,
PFKM, PFKP, PGBD3, PHC2, PHF2, PHF3, PHF6, PHIP, PHLDB1, PHLPP1, PI4KB, PIANP, PIGB, PIK3AP1, PIKFYVE, PIM1, PIMREG, PIN1, PIP4K2C, PIP5K1C, PITPNA, PITPNB, PKD1, PKD2, PKP1,
PKP4, PLD1, PLEC, PLEK, PLEKHA3, PLEKHA5, PLEKHG3, PLEKHM2, PLEKHN1, PLEKHO1, PLIN5, PLK1, PLPP7, PLXDC2, PLXNB1, PNPLA6, PNPO, POLR3D, PPARGC1A, PPHLN1, PPIF, PPIL4, PPM1H, PPP1CA, PPP1R10,
PPP1R12A, PPP1R12C, PPP1R13L, PPP1R18, PPP1R3E, PPP1R8, PPP2R5A, PPP2R5D, PREX1, PRICKLE3, PRKCD, PRM1, PRM2, PRP4K, PRPF38B, PRPF40A, PRRC2A, PRRT3, PSEN1, PTDSS1, PTGDR2, PTPN11, PTPN14, PTPN22, PTPN6,
PTPRA, PUM1, PYGB, PYGO2, RAB11FIP5, RAB13, RAB25, RAB40C, RACGAP1, RALA, RALGPS2, RAP1GAP, RAP1GAP2, RARA, RASAL2, RASAL3, RASGRP2, RASGRP3, RASSF1, RASSF8, RBBP6, RBL2, RBM12, RBM12B, RBM15,
RBM17, RBM25, RBM39, RBM8A, REM2, REV3L, REXO1, RFX5, RGL2, RGS10, RGS12, RGS18, RGS2, RIGI, RIPOR2, RND3, RNF111, RNF123, RNF217, RNF40, RNMT, RNPS1, ROCK1, RPL14, RPL15,
RPL19, RPL28, RPP38, RPS6KB2, RPS7, RRAD, RRP15, RSL1D1, RSRC1, RSRC2, RUNX2, RUNX3, S1PR1, SACK1G, SACK1H, SART1, SASH3, SCAF1, SCAF11, SCN5A, SCN7A, SCNM1, SELL, SENP1, SEPTIN2,
SETD1A, SETD2, SETMAR, SF1, SF3B1, SGCB, SH3BP4, SH3RF3, SHB, SHC1, SHISA2, SHROOM1, SLA, SLA2, SLC12A5, SLC14A2, SLC18B1, SLC45A4, SLC4A4, SLC66A2, SLC8B1, SLC9A1, SNAI2, SNRPA1, SON,
SOX9, SPATS2L, SPECC1, SPECC1L, SPEN, SPN, SPNS1, SPRY2, SRC, SRGAP2, SRRM1, SRRM2, SRRM3, SRSF1, SRSF10, SRSF2, SRSF3, SRSF4, SRSF5, SRSF6, SRSF7, SRSF8, SSB, SSTR5, STK38,
STK38L, STK39, STX5, STXBP5, SUN1, SUPT16H, SYNE2, SYNPO, SYNPO2, SYT6, SYTL1, TACC1, TACC2, TACSTD2, TAF15, TAF2, TASOR, TBC1D1, TBC1D10B, TBC1D4, TCEAL1, TCF20, TCF3, TERT, TFAP2A,
TFEB, TFPT, TGM1, TGM2, THRAP3, TKFC, TMEM169, TMEM238, TNFRSF1A, TNFRSF4, TNNI3, TNNT2, TNRC6B, TNRC6C, TOPBP1, TOR4A, TP53, TP53BP1, TP53RK, TPPP, TPX2, TRA2A, TRA2B, TRIP12, TRMO,
TRPC5, TRPC6, TRPM8, TRPS1, TRPV1, TSC22D4, TTF2, TTN, TUSC2, TWIST1, UBE2O, UBR5, UCKL1, UFD1, UHRF1, UNC13D, UNK, USP1, USP13, USP24, USP32, UTP20, VCP, VDR, VEPH1,
VHL, VIM, VPS13D, VTN, WDR11, WDR13, WDR20, WDR62, WIPF1, WIPF2, WNK1, WNK4, YBX3, YWHAB, YWHAG, YWHAZ, YY1, ZC3HAV1, ZCCHC17, ZFP36L1, ZFP91, ZFYVE26, ZNF592, ZNF609, ZNF622,
ZNF638
